Organism: Rattus norvegicus
Source: Gene Ontology annotations
Aspect: biological process
Evidence codes: IBA biological aspect of ancestor; IDA direct assay; IMP mutant phenotype; ISO sequence orthology; ISS sequence or structural similarity

Genes annotated directly (5):
- Ier3ip1 (immediate early response 3 interacting protein 1): involved in, ISS; IBA
- Agt (angiotensinogen): involved in, IDA PMID:21419085
- Rgcc (regulator of cell cycle): acts upstream of, ISO
- Bmp2 (bone morphogenetic protein 2): involved in, ISO
- Cpb2 (carboxypeptidase B2): involved in, IMP PMID:23369837

GO term: positive regulation of extracellular matrix constituent secretion
Any process that increases the rate, frequency, or extent of the controlled release of molecules that form the extracellular matrix, including carbohydrates and glycoproteins by a cell or a group of cells.
Identifier: GO:0003331
Parent terms: is a regulation of extracellular matrix constituent secretion; is a positive regulation of extracellular matrix organization; is a positive regulation of secretion by cell
Regulates: positively regulates extracellular matrix constituent secretion
